# TRIGLYCERIDE LEVELS X LOOP DIURETICS USE INTERACTION

Organism: Homo sapiens
Source: Enrichr library GWAS Catalog 2025
Set type: genes mapped to variants associated with a trait
Resource: https://www.ebi.ac.uk/gwas

Genes (35):
- ARHGAP21 (Rho GTPase activating protein 21)
- BAALC (BAALC binder of MAP3K1 and KLF4)
- BMP2 (bone morphogenetic protein 2)
- CEP57 (centrosomal protein 57)
- CIBAR2 (CBY1 interacting BAR domain containing 2)
- COL11A1 (collagen type XI alpha 1 chain)
- CRLS1 (cardiolipin synthase 1)
- CYFIP1 (cytoplasmic FMR1 interacting protein 1)
- DDX18 (DEAD-box helicase 18)
- DKK1 (dickkopf Wnt signaling pathway inhibitor 1)
- ENDOD1 (endonuclease domain containing 1)
- FAM76B (family with sequence similarity 76 member B)
- FERMT1 (FERM domain containing kindlin 1)
- FGGY (FGGY carbohydrate kinase domain containing)
- FRMD6 (FERM domain containing 6)
- FZD6 (frizzled class receptor 6)
- GINS2 (GINS complex subunit 2)
- GLRB (glycine receptor beta)
- GNG2 (G protein subunit gamma 2)
- GRIA2 (glutamate ionotropic receptor AMPA type subunit 2)
- GSE1 (Gse1 coiled-coil protein)
- KIAA1217 (KIAA1217)
- LRRN4 (leucine rich repeat neuronal 4)
- MKI67 (marker of proliferation Ki-67)
- MTMR2 (myotubularin related protein 2)
- NIPA1 (NIPA magnesium transporter 1)
- NIPA2 (NIPA magnesium transporter 2)
- PDGFC (platelet derived growth factor C)
- PRKG1 (protein kinase cGMP-dependent 1)
- PTPRE (protein tyrosine phosphatase receptor type E)
- SCLT1 (sodium channel and clathrin linker 1)
- SESN3 (sestrin 3)
- TSHZ2 (teashirt zinc finger homeobox 2)
- TUBGCP5 (tubulin gamma complex component 5)
- ZNF217 (zinc finger protein 217)
